Organism: Homo sapiens
Source: Harmonizome dataset GO Biological Process Annotations 2025
Set type: biological process
Association: gene-biological process associations from curated gene annotations
Measurement: association by literature curation

Genes (58):
USP18, AURKB, NMI, CACTIN, SMIM30, USP15, ACOD1, YTHDF3, TTLL12, ATG12, TYRO3, SAMHD1, NLRP4, SERPING1, PTPN6, DDX39A, LYAR, CNOT7, NLRC3, REXO2, DCST1, YWHAZ, FAM3A, CR1, TREX1,
TRIM21, MUL1, METTL3, PARP1, IFI16, TRAFD1, OAS3, NLRC5, YTHDF2, ATG5, EIF4E2, STAT2, INS, MAVS, RPS19, SLAMF8, IRAK3, DHX58, GIGYF2, GRN, VSIG4, TNFAIP3, DTX4, ZDHHC18, CEP63,
ISG15, BANF1, LONP1, A2M, SUSD4, PTPN2, USP38, OAS1

Gene set: negative regulation of innate immune response
Any process that stops, prevents, or reduces the frequency, rate or extent of the innate immune response. (Gene Ontology, GO_0045824)
Link: http://amigo.geneontology.org/amigo/term/GO:0045824
